Organism: Homo sapiens
Source: miEAA, NPInter precursor

microRNAs (1):
- hsa-mir-411

microRNA set: DMRTC2
